Organism: Homo sapiens
Source: miEAA, MirGeneDB node locus precursor

microRNAs (2):
- hsa-mir-489
- hsa-mir-187

microRNA set: Osteichthyes
